# Convulsions benign familial infantile 1

Organism: Homo sapiens
Source: Enrichr library Rare Diseases AutoRIF Gene Lists
Set type: genes associated with a disease
Resource: https://amp.pharm.mssm.edu/geneshot/

Genes (49):
ARC, ARX, ATP1A2, CA2, CACNA1A, CDKL5, CHRNA4, CHRNA7, CLCA2, CLCN2, CLIC4, DEPDC5, DPT, EPM2A, GALE, HP, KCNE2, KCNQ1, KCNQ2, KCNQ3, LGI1, LGI3, LGI4, MAK, MAL,
MARCO, MBP, NAV1, NHLRC1, NPRL2, PALM, PCDH19, PNKD, POLE, PRRT2, SCN1A, SCN1B, SCN2A, SCN2B, SCN3A, SCN8A, SLC4A10, SLC5A11, SNAP25, SRPX2, STXBP1, TBC1D24, UPF1, WASF2
